Organism: Homo sapiens
Source: Enrichr library Jensen COMPARTMENTS
Set type: proteins located in a subcellular compartment
Resource: http://compartments.jensenlab.org/

Genes (92):
BOLA2B MSR1 NDUFA1 NDUFA12 CHCHD4 CISD1 NUBPL MNT CIAPIN1 NIFK MFF IGF2BP1 CHST14 SMOC1 DBNL DPYD FXN RMRP ATR NUBP2 CTU1 ISCA2 NFS1 IBA57 SLC25A5
MMS19 HDX REEP4 RTEL1 FDX1 BOLA2 TFF2 RTEL1-TNFRSF6B XPNPEP3 FECH TST NDUFAF2 COPRS NFU1 ACO1 ASZ1 MRO TIMM44 MPST SUGP2 ISCA1 LYRM4 CIAO2B ACO2 DNAI1
GFER GLRX FES MXI1 ALAS2 SLC25A15 GSX1 HSCB HSA-MIR-210-3P NDUFAF3 IREB2 NDUFA2 DECR1 FDX2 RBM39 CIAO1 SPEN NRBF2 ERCC2 LTO1 YAE1 POLE MYOF NDUFAF6 NDUFAF7
C11orf58 ITPA HSPD1 NUBP1 SAMD4B SRSF3 CIAO3 ISCU GLRX5 TXN HSPB6 CFAP410 PPAT GLRX3 HSPA4 CISD2 MATR3

Set: iron-sulfur cluster assembly complex
